Transcription factor: DBP (D-box binding PAR bZIP transcription factor)
Organism: Homo sapiens
Source: TFLink, small- and large-scale evidence

Targets (1310):
RPL13A, HTD2, PPWD1, COG8, GTF3C4, ZDHHC5, HNRNPA2B1, TMEM116, RABGEF1, ALDH3A1, PLAGL2, TSTD2, SLC4A2, TIMM22, BET1, ARSK, SMARCC1, ELL3, CCDC28A-AS1, NPM3, CHD2, TMEM248, TOX4, STIM2, CNST,
EIF4ENIF1, RFX2, GPR107, NMRAL1, PLK2, NR4A2, PRKCE, TRIP4, VCL, GBP2, RFC2, NRN1, TEFM, ZCCHC9, NECAP2, LZIC, ARL4A, TNFAIP8, NELFA, PCM1, NIP7, HSD11B1L, NUSAP1, COQ7, PARP6,
SLC36A1, SART1, EGR1, MUC1, EPHB4, DDX31, SAC3D1, H2BC26, ARL6IP1, GPR137, TMEM184A, ZNF184, H2BC4, LACC1, PFKFB3, ZC3H4, NEMF, UBE2M, RACK1, RPL37, FARSA, NPAT, METAP2, TBC1D31, EIF3H,
TIMM10, KLF7, DMXL1, PAK1IP1, CEP85, PHKB, LIMA1, LONP1, PPIL3, RNF34, RSBN1L, VAMP4, WRAP53, ZNF219, HCFC1R1, DYNC2I2, MAN1B1, MAP3K5, MEA1, MAP3K7, TSPAN17, RNPS1, GANC, ADPGK, USP8,
ZNF92, ACTB, PNKD, L3MBTL2, PTPRB, THAP9, MVD, TSPYL1, RAD52, RBBP4, BICD2, FAM220A, ATG16L1, SH3BP5L, USPL1, TRIM36, TMEM87A, THBS1, KRCC1, DNAJC25, MPHOSPH9, TADA3, SP140L, HEXIM2, NDUFAF1,
TMEM187, CDKN1A, ZNFX1, KRIT1, ZNF473, CCDC157, MMP15, SAMD4B, RPS16, HM13, PIK3R3, STAT6, TSN, DIP2C-AS1, POLR1F, NME2, SLC30A5, STK25, STXBP4, ERC1, RPL7L1, GMPPA, INTS14, H3C1, SZRD1,
EIF2B5, HMOX2, BLM, TTC17, PTGR2, MCRS1, ECH1, VPS50, OCEL1, RAD50, CDC45, SRRT, DIMT1, CDKN2A, SHC4, LSM7, HNRNPL, NKAPD1, H2AC11, BAZ2A, PFKM, CHRNB1, TTBK2, KCTD7, MVB12A,
BMERB1, DCAF6, IPO8, ELL, GPX4, GOLM2, SNRPA, EEF1E1, SYNJ2, SLC39A9, FAM168A, TMX2, NDUFS5, SLC25A51, INO80, RBM22, SMPD3, CNOT10, AHNAK, NOP2, TIMM50, BCL2L14, ZNF622, GUSB, MIDEAS,
PSIP1, SPAG7, RAD51AP1, SHOC2, PPRC1, C15orf61, FAR1, NPM1, EIF2A, SMTN, COPS7B, DNAJB1, PRCC, PHF12, ETFDH, SETDB2, VMAC, CCT6A, MORF4L1, RPS26, ZMAT5, TNPO1, COX8A, PFDN1, FIRRM,
UBE2H, SLC7A6, CCNB2, MED26, SEM1, GPR108, PARL, GOLGA4, PELO, FOXN3, DCTN4, PLK3, ZC3H15, ALKBH2, YJU2, MDH1, ZNF394, CDS2, NEDD4L, PPP2R3C, KDM2A, TMEM179B, CFDP1, CNPY2, BBLN,
LEMD2, STX16-NPEPL1, UQCR10, CTU1, PRPSAP1, PSMD3, TMC4, TMEM79, NR6A1, CDK5RAP2, FRAT2, ZNF425, FBXL15, C19orf44, RNF167, C6orf120, WDR5B, RUFY1, MPLKIP, CAPN8, CDK17, EIF2B4, ZNF3, DPH3, FTSJ3,
NUP188, PPP4R3B, ADAM10, SMG5, HOMER1, ST3GAL3, POU2F1, TYW5, AKT1S1, SF3A3, C6orf52, COPS5, U2SURP, EXOC7, TMEM198, ABCF1, ALG14, LIG4, DOCK4, SLC22A4, MYL5, OSBPL3, SRSF5, SERBP1, NDUFA2,
MGRN1, EXPH5, RPL6, MED25, HS3ST1, TGS1, SLC20A1, MAPKAPK5, CALM3, NIPBL, PEDS1-UBE2V1, STAM, FBXO38, EXOSC3, INVS, LY75, HDAC4, RRM1, PGBD4, EGR3, FBXO24, NGRN, TCP11L1, PRORP, HYCC2,
JUP, GBF1, TTI1, AKAP3, RIMOC1, PIP4K2C, BOD1, KLHDC3, ZNF12, KLHL28, SH2D6, FRYL, MBD1, BICRAL, MORN2, STX16, HCFC1, RNASEK, SGK1, SPTLC2, DHPS, FDXACB1, TBC1D23, HAX1, MAIP1,
SLTM, DERL1, AGPAT4, SERF2, ATG4B, FBXO45, GRPEL1, TRAPPC6B, MARCOL, ANAPC7, UPP1, ZNF181, PRR13, MICOS13, TBCC, CCDC192, ZFYVE26, PICK1, H2AC7, RPL27, ING3, CPEB4, NDUFA9, RER1, PIH1D2,
MRPS33, CCDC28A, ERP44, DYNC2I1, YIPF5, CAMTA2, VMP1, FEM1A, ZSWIM6, VIRMA, CHEK1, TRIP13, LRSAM1, GTPBP10, ODAD3, CCDC91, RNF139, CALU, BDP1, TRNAU1AP, TPD52L2, ZCCHC4, PPIL2, LSM5, CLIC1,
DRG2, SAP30L, DPP8, ITGA1, ACKR1, NSUN2, TACC2, SECISBP2L, SART3, SH3BGRL3, CDK12, STRIP1, EXT2, UBE2D3, PPOX, WDPCP, MSL2, DBP, BBS4, ACBD6, PIPOX, GGCT, TUFT1, GPR19, GPN3,
KRT8, TIGD4, ECSIT, ENC1, CITED2, HINFP, MED19, ITFG2, TNRC18, ZNF35, AP3B1, SLC39A7, ADH1A, PLEKHG2, MRPS30, INTS13, PHB1, CENPK, CFAP298, HIBCH, H2AZ2, AP4B1, TAF7, INO80B-WBP1, CHPF,
KHDC4, PPP6C, PMM2, CYB5A, ZBTB11, RSU1, SF1, GSKIP, TSGA10, FAR2, DAXX, POLR3G, TCP1, AIDA, TNFRSF1A, HDGF, FAM117A, MRPS11, FERRY3, RBM34, MRPS12, SNRPB2, UBN2, NDRG1, USP21,
ANKRD11, ARPC4, RAD9B, HACL1, PPM1G, ROPN1L, EIF4G2, PPIG, MRPL20, WDR75, MTFR1, CLP1, OIP5, HSPA13, PSMB6, CRK, FOS, VIL1, TNPO3, ZNF689, DGKA, RIC8B, C14orf119, HOXB6, LETMD1,
TSEN34, ABCF2, LMCD1, GLIPR2, MPDU1, KLHL7, ZBTB40, PTGES3, CEP97, BUB1B, SFN, DOLK, TM2D3, DAB1, TMBIM6, CHORDC1, THAP4, AURKAIP1, SIL1, GNS, UFD1, CAB39L, BBIP1, DUSP5, SPINK5,
SRSF1, SLMAP, LCMT1, TMTC3, MORN4, UBC, PNO1, CNBD2, ZSWIM4, ZNF672, TMEM242, ABHD5, NDUFA5, ATF7IP, SACK1E, TRIB1, SERTAD1, SLC35B1, ETV1, SNX15, IFT56, XYLB, DNAJC25-GNG10, POR, NIPSNAP2,
DCP1A, HPS5, TAF1A, DIABLO, CYP3A4, FAM81A, ETV6, TRMT13, EGR4, CYB561D1, PURB, COQ10B, NDC1, NUF2, SEC11A, DROSHA, ABCE1, RNF44, PGAP4, ZNF410, HNRNPA1, HILPDA, EXOSC10, S100PBP, ARAP1,
CBX3, EIF3F, CLN3, CENPBD1P, ATF4, UBE4A, ZMAT2, STIP1, NCOA7, RAPGEF6, BLOC1S2, COX16, TTC14, CCNL2, HSPA4, RPS27, FOXD1, MORN1, POLR2A, CNN2, EMSY, CNNM2, KATNB1, TFB2M, ZFP37,
SKIC3, KMT5A, TULP3, MRPL42, VIPAS39, ZNF614, TYSND1, FAM133B, NUP37, LRTOMT, BCAT2, SETD6, PYM1, NOP16, HGH1, RECQL5, IVNS1ABP, EGR2, EXOSC9, NDRG3, BTN3A2, NUMBL, RSPH3, C9orf72, AAAS,
WSB2, DEDD, EEF1E1-BLOC1S5, PTPA, ZSCAN21, GSTK1, CCDC174, RAB11B, MINDY2, CYREN, EEF1G, MBLAC2, UBE3B, SWSAP1, RAB5IF, SIAH2, FAM76B, MCMBP, NFE2L2, ZNF391, ZFYVE1, ITGA3, HOXB3, MKKS, THAP6,
INTS9, RHNO1, LTO1, ETV5, CAPG, SETD4, CEP290, CCNI, ALDOB, HIGD2A, TIAL1, GSTO2, ERP29, JOSD2, TMEM259, NBPF1, TSPAN8, ATP10B, TTC33, CHTOP, AHSA1, FAM222B, TRIP10, OST4, SRSF7,
BTBD1, SNRPA1, BANP, RAB2B, EIF3B, RNF6, DUSP6, HUWE1, MXD3, CALR3, THOC1, SDR39U1, OTUD6B, RPS7, KBTBD6, DZANK1, FBXW7, MDH1B, SEC31A, PPFIA3, METTL18, MRPL18, TMCC3, SF3B5, XRN2,
GPD1L, SCAMP5, PRDM10, FUT8, FOSL1, DIPK2A, POLI, HIGD2B, USP36, PSPH, ING4, RAB19, PRKRIP1, KCNA6, NDUFB3, ANAPC10, AKTIP, C5orf22, PRC1, ADH1B, TMPO, SDE2, DDX55, GRK6, RNF20,
CFAP68, AMN1, CDK5, CDK19, HACD2, TMEM39A, NAA15, ADK, GALNT8, RPL22, DNAAF4, UBR2, ZNF565, MPC2, CTNNBIP1, SEMA3C, BBC3, AURKA, C6orf62, NMNAT1, MAPKBP1, ZKSCAN5, THADA, NUP107, ATM,
TBC1D7, ZNF143, RPGRIP1L, ESYT1, EMC7, CCNB1IP1, HMBOX1, PPP1R12C, FASTKD2, PPP1R11, HJURP, PEAK1, RPS27A, COPS7A, ZNF398, MRPL4, NDUFV3, GCA, SEC16B, DFFA, NIF3L1, LZTFL1, MRPL46, SRF, CFAP298-TCP10L,
SETD1A, MAD1L1, POU2AF1, ARHGAP1, TCEANC2, CDIN1, CNOT4, PLBD1, SLC24A1, FUZ, GNL1, MYPOP, RAD51AP2, RANBP10, SNRNP200, TRUB2, CACTIN, GALK2, CNOT8, HACL2, IFT20, BCAS2, CBX5, FBXO16, IRF2BP1,
EIF5, CDIPT, ADO, CRADD, HMG20A, AIRIM, EEPD1, NDUFS2, MMACHC, LARS1, ARFIP1, HSCB, DHX57, IMMT, CCNT1, VDAC3, COA3, RPS14, C18orf21, CDKN2D, FOSB, TPM1, TTLL13, BTD, RWDD1,
SEC23IP, DNAJC14, NDUFB5, TOMM22, GUCD1, VDAC2, ZCCHC2, GABPB2, RBM28, PPP1R12A, POP4, RPRD1B, ATIC, AGO3, NCBP1, COX7C, UNC13D, STK40, OMA1, SPHK2, NAT10, LCA5L, TICRR, PSD, SMAD5,
WDR36, PIK3R1, CROT, SLC12A6, SAE1, TMEM147, CXXC1, ANKHD1, CCDC163, TMEM59, BRD9, SARS2, CREBL2, ARHGEF28, RPS13, PALM2AKAP2, ATP5ME, SF3A2, ESYT2, NABP2, ERH, VPS29, NUMA1, MRPS17, KIF22,
SRSF10, SET, IL5, MSH5, RAB11A, GXYLT1, VPS41, INTS4, RPL14, CTNND1, PLEKHA8, ALDOA, AARSD1, PSMC5, SLC25A40, ERAL1, PEMT, UBAP1, CCAR2, RGS5, PCNA, CEP57, RNASEK-C17orf49, PKP2, ANAPC5,
ZNF444, FANCB, ANKIB1, WDR12, CHAC1, MBNL1, ZC3H10, FBXO46, HSPA9, HEMK1, WDR27, FGD4, DIAPH1, OTUD7A, TOMM40L, TBC1D17, PRPF19, C2orf15, SNRPD3, VCPIP1, TNFAIP1, C1orf174, AHCY, SNX17, PLXDC1,
TM4SF5, CIPC, CHCHD6, CDC42EP4, UBLCP1, ASNS, TPGS1, PPP4R3A, MBOAT7, TOGARAM1, COA1, SLX4IP, DSE, UBE3A, IK, RPS6KA1, SMG9, LMAN2, PRMT3, NUBP2, CD164, PRR14L, TMEM101, GSPT1, RBBP5,
KDSR, KALRN, TRMT10C, TMEM106C, CALCOCO1, CLPTM1, FBXL18, BTRC, ZNF764, NDUFS1, NANP, H2BC17, ACTMAP, SP1, SERP1, VPS28, INTS12, FMNL3, DET1, RPL36, LYRM2, CHMP1B, TEAD4, STARD10, KCTD10,
C1GALT1, MRPL47, TTC1, TXNDC15, SAP30BP, CYP7A1, RNF207, KCTD16, BCL2L1, AP1M1, TRIM37, ATF3, USF1, H2AC6, DNAJB11, SLC38A10, SUPT4H1, ACTG1, SFSWAP, RAB20, KAT7, ZBED5, C19orf53, MAP3K14, ZFP36,
ZNF688, POLG2, USP31, ATP5F1B, ZNF408, CEP120, PARPBP, GABARAP, CERT1, CDC42SE1, UBR1, ZNF484, CAP1, NDUFB2, CLTA, KIF2C, INO80B, TBCCD1, SH2B1, ZSCAN22, STAT2, ZCCHC8, SLC30A6, TARS1, PNPLA8,
MED24, SRD5A1, CDK4, CNTD1, RPP14, PSMB5, VPS37B, NUCB1, CLN6, INTS1, SPG7, SLC25A48, SPRING, TSNAXIP1, RBSN, MATR3, NDUFAF3, PANK3, DHX38, EEF1B2, POLK, SPAST, PLAC8, SPTLC3, RACGAP1,
MEGF8, ST6GAL1, ZNF146, LRCH4, DONSON, SH3BGR, CALM2, PDE6D, RGS2, SLC60A1, NSMCE3, SLC25A11, INTS2, CDC50A, MAP3K11, CCDC124, TARS2, ADH1C, GTF2H1, SRCAP, NOP53, NIPA2, MRPL51, INTS5, CAND1,
SPEF2, SCAF1, ALDH6A1, UQCC2, AHCYL2, AHI1, FGFR1OP2, SHF, MUS81, BAZ1B, IPPK, TBX3, TSLIG1, RPP25, ANAPC15, PPP2R5B, SPATA24, C8orf44, KNTC1, NDUFC1, HOXC5, P4HB, ATP6V0E1, TAPBPL, NUP205,
PCNX3, COPS2, SF3A1, GRAMD2B, TIMELESS, SLC25A44, POLR3F, ZWILCH, AP2A1, RAD9A, RABAC1, CKS2, RARS1, CHEK2, RNFT2, PCLAF, RXRB, YARS2, TOLLIP, SYMPK, PITPNM1, EMC4, SAFB, PLEKHJ1, C6orf89,
TLE3, VRK3, TCF7, ARPC4-TTLL3, C1orf159, CLPB, ADAP2, CTDP1, RPRD2, FOXL1, PCGF1, PARP4, MATCAP2, METTL2B, PSMA3, POC1B, SPSB3, FBXO4, DCLRE1B, PYGB, SASS6, RCHY1, SON, SUGCT, AKAP8L,
RPL12, NME1, ACAA1, GART, ACP6, ZFAND6, OGDH, NAA60, HIPK1, CPD, PCBD2, S100A2, MOSPD2, GOT1, GOLGA1, LAMP1, TMEM161B, LIN52, CELF1, TXNL4B, COQ4, RPS6KB2, SEC14L1, RBM25, SCAF11,
AFG1L, PRKCSH, WASHC4, ATG4C, CBLL1, KDM3A, SENP1, CSPP1, ARF6, PPP1R37, ALKBH7, NDUFA11, GPBP1, EIF3D, MYH9, BROX, FDFT1, CALM1, CCDC138, FIS1, DDX39B, TMEM186, MED13, CD2BP2, AQR,
SAFB2, GSTCD, CCDC146, IFNAR1, SNX8, SUPT5H, GCC1, RCBTB2, ZBTB3, DOHH, OXNAD1, EDEM2, CSTF2T, TRMT11, SCAMP3, DNAAF10, UBL7, AHCTF1, ZNF277, METTL3, MRPL34, ARL15, STEAP1, MCL1, HYCC1,
POP5, MKLN1, DALRD3, SREK1, ARF4, RPL5, JAK3, ILF3, PDCL3, SEC61A1, AP1S1, WDR55, NUP155, MYO1E, SLC12A9, CATSPERD, VPS11, SLC25A53, ABHD13, C12orf43, PSMD8, ANKRD13A, BCL2L12, WDR4, ZFP36L2,
AAMP, SOD1, ZNF343, TM9SF2, DPP9, LRP6, LZTR1, IFT70A, ACTR1A, PRDM1, LTN1, TATDN1, CSTF1, WDR53, MYG1, NBEAL1, THOC6, METTL26, MPV17, RPL24, SUPV3L1, SMU1, RPL18, MCRIP2, PEDS1,
TTC27, HMGB1, MNS1, POC1B-GALNT4, INPP1, PIK3C2B, ENDOV, IFRD1, SFXN5, ANO10, IRF3, ANKHD1-EIF4EBP3, C4orf46, EIF5A, LAPTM4A, CHCHD3, NLRX1, RSL24D1, GMCL1, RAB6A, NCAPD2, KIF23, CFL1, PRPF40B, TEF,
MRPL32, LUC7L2, MAZ, HNRNPUL1, PA2G4, ARK2N, TUBA1B, IPO11, FTO, GEMIN6
